Organism: Arabidopsis thaliana
Source: Gene Ontology annotations
Aspect: molecular function
Evidence codes: IBA biological aspect of ancestor; IDA direct assay; IEA electronic annotation; ISS sequence or structural similarity

Genes annotated directly (4):
- GDPD4 (PLC-like phosphodiesterases superfamily protein): enables, IEA; ISS
- SRG3 (senescence-related gene 3): enables, IDA PMID:21323773; IEA; IBA
- SVL2 (SHV3-like 2): enables, IDA PMID:21323773; IEA; IBA
- GDPD3 (PLC-like phosphodiesterases superfamily protein): enables, IEA; ISS

Genes annotated directly: enables, IEA; ISS; IBA (9):
SVL4, SNC4, SHV3, GDPD6, GDPD5, SVL5, SVL3, GDPD2, SVL1

GO term: glycerophosphodiester phosphodiesterase activity
Catalysis of the reaction: a glycerophosphodiester + H2O = an alcohol + sn-glycerol 3-phosphate.
Identifier: GO:0008889
Parent terms: is a phosphoric diester hydrolase activity
